GOBP_MANGANESE_ION_HOMEOSTASIS
Mus musculus, MSigDB 2026.2.Mm, GO biological process

manganese ion homeostasis

Exact source: GO:0055071

Members (6):
Atp2c1 Slc11a1 Slc11a2 Slc30a10 Slc39a14 Slc39a8
